Regulator: mmu-miR-669h-3p
Species: Mus musculus
Database: RegNetwork

Targets (218):
Abi1, Acsl3, Acvr1c, Adamtsl3, Adgrl3, Aff4, Agap1, Amd2, Amot, Ankrd40, Ap1s2, Apc, App, Arid2, Arih1, Arl4a, Armc8, Ash1l, Atad1, Atf2, Atg3, Atl1, Atp11a, Azi2, Baz2a,
Bcl2, Bicd2, Braf, Brd1, Brd10, Brd4, Cadm2, Camk2d, Camk2g, Canx, Cdc50a, Cdk19, Cep170, Chd9, Cited2, Cnn3, Cnot4, Cntn3, Cntn4, Ctdspl2, Ctnnd2, Cyrib, Daam1, Dab2ip, Dagla,
Ddx3x, Dhx15, Dicer1, Dmrta2, Dpysl5, Dst, Dtna, E2f1, Eif4e, Elavl2, Elavl4, Elf2, Elmod1, Enah, Epb41l1, Epc1, Epc2, Etl4, Etv1, Fam76b, Fbxl3, Fbxo11, Fhip2a, Foxj3, Foxp2,
Frs2, Fubp1, Fubp3, Gabra6, Gabrb3, Gk, Glcci1, Gpc5, Gpm6a, Grip2, Hif1an, Hivep2, Hoxa10, Impact, Inpp4b, Ipo5, Jarid2, Kank4, Kansl1, Kbtbd2, Kctd6, Kdm2b, Kif2a, Klhl2, Lcorl,
Lin9, Lmo4, Lpar1, Lrp12, Magi1, Map2k6, Mapk1ip1l, Mapre2, Marf1, Mat2a, Mbnl1, Mbtd1, Med13l, Mef2c, Mfap3l, Mier3, Mindy4, Mkx, Mllt3, Mtdh, Mylip, Nalf1, Ndfip2, Ndrg3, Nfia,
Nfyb, Npas3, Nrbf2, Nrf1, Nrg3, Ntf3, Onecut2, Otud4, Pak5, Pde10a, Pdp1, Pfn2, Phip, Pias1, Pip4p2, Pnkd, Pparg, Ppp3cb, Prickle1, Prpf4b, Prr16, Ptges3, Ptpn12, Qki, Rab11a,
Rab21, Rab2b, Rap2a, Rapgef2, Raver2, Rbm26, Rin2, Rnf111, Rnf6, Rock1, Rsbn1, Satb2, Scn4b, Sema6d, Septin11, Serbp1, Serp1, Sh3kbp1, Skil, Slc12a2, Slc23a2, Slc4a4, Slitrk5, Snap25, Socs6,
Sp3, Sp4, Srpk2, St8sia4, Syncrip, Syt1, Taf5, Tbr1, Tceal8, Tcerg1, Tfam, Tia1, Tjp1, Tmeff1, Tnrc6a, Tnrc6b, Togaram1, Trak2, Trim8, Trp53inp1, Ttpal, Uba2, Ube2d3, Ubqln2, Ubr1,
Ubxn4, Ubxn7, Vezf1, Vps37a, Wipf1, Wipf2, Wsb1, Wtap, Ythdf3, Zfhx4, Zfp148, Zfp516, Zfp592, Zfp704, Zfp711, Zfpm2, Zmat2, Znfx1
